YHR080C
Saccharomyces cerevisiae, YeastEnrichr library PPI Hubs BioGRID 2018

Set type: interaction partners of the named gene

Genes (56):
- BDF1 (chromatin-binding protein BDF1)
- BDF2 (Bdf2p)
- BIK1 (Bik1p)
- BUL2 (ubiquitin-ubiquitin ligase BUL2)
- CCR4 (CCR4-NOT core exoribonuclease subunit CCR4)
- CDC3 (septin CDC3)
- CHM7 (phosphatidic acid-binding protein CHM7)
- COY1 (CCAAT displacement transcription factor COY1)
- CSA1 (Csa1p)
- DAD2 (Dad2p)
- DIA4 (putative serine--tRNA ligase DIA4)
- DYN1 (dynein heavy chain)
- END3 (End3p)
- FRT1 (Frt1p)
- GCN20 (putative AAA family ATPase GCN20)
- GTB1 (Gtb1p)
- HDA2 (Hda2p)
- HMS2 (Hms2p)
- HSK3 (Hsk3p)
- HSP82 (Hsp90 family chaperone HSP82)
- ISW1 (chromatin-remodeling ATPase ISW1)
- ITC1 (Itc1p)
- JNM1 (Jnm1p)
- KAR3 (Kar3p)
- KEL1 (Kel1p)
- KXD1 (Kxd1p)
- MAD1 (coiled-coil domain-containing protein MAD1)
- MLP2 (Mlp2p)
- MMR1 (Mmr1p)
- MPS2 (Mps2p)
- MPT5 (Mpt5p)
- NCA2 (Nca2p)
- NIP100 (Nip100p)
- NNF2 (Nnf2p)
- NOT3 (CCR4-NOT core subunit NOT3)
- NTR2 (Ntr2p)
- NUM1 (Num1p)
- PAC1 (Pac1p)
- PGD1 (Pgd1p)
- PKC1 (protein kinase C)
- RPT5 (proteasome regulatory particle base subunit RPT5)
- SHE9 (She9p)
- SMY1 (Smy1p)
- SNF7 (ESCRT-III subunit protein SNF7)
- SPC25 (kinetochore-associated Ndc80 complex subunit SPC25)
- SPC72 (gamma-tubulin complex subunit SPC72)
- SSB1 (Hsp70 family ATPase SSB1)
- STE50 (Ste50p)
- STV1 (H(+)-transporting V0 sector ATPase subunit a)
- SWI5 (DNA-binding transcription factor SWI5)
- TIP20 (Tip20p)
- TSC11 (TORC2 complex subunit TSC11)
- VAM6 (Vam6p)
- VPS60 (Vps60p)
- YAF9 (YEATS domain-containing protein YAF9)
- ZIP1 (Zip1p)
